# MNT (MAX network transcriptional repressor) (part 2 of 5)

Organism: Homo sapiens
Source: GTRD 20.06
Method: at least one ChIP-seq meta-cluster of the factor in the promoter, -1000 to +100 bp from the transcription start site

Bound genes, continued:
LRRC49, DCAF1, NAPG, MICU1, PRKCZ-DT, FBXO15, TBCK, RRM2, GALNT12, TRAJ7, ZNF818P, AC074212.1, IGHV1-3, ARMC6, CENPC, KCNQ4, LUCAT1, ENSG00000279809, SVOP, SPHK1, FH, HACE1, ENSG00000260219, KCNC1, FAM174C,
PPP1R37, EGR4, CASTOR2, PBK, TMPRSS4, EPB41L2, CDC23, UBP1, ARMC8, LENG8-AS1, AZIN1, SLC39A8, GVQW3, DNAJC8, TFE3, TRIM5, ENSG00000227959, MBD6, MPHOSPH10, EPHB4, ENSG00000272741, AEBP2, AC027088.1, KLHDC2, GHDC,
NDUFV2-AS1, GYS1, PLA2G6, CHURC1, MIEN1, PRMT2IP, SHC4, PFDN2, KIAA1958, ENSG00000244009, ARHGEF12, ENSG00000242176, HLA-DMA, RFXAP, ALDH9A1, MINPP1, MIR4665, NOP2, IDH3G, ENSG00000258186, BTF3, METTL18, ENSG00000230710, ENSG00000270419, VPS13C,
SYBU, MGAT4B, KIAA1328, CEP152, MAN2A2, PARP6, GPHRA, GFM1, SEC23A, CBARP, AC010504.1, FASTKD5, ENSG00000260000, SMIM31, LIN7B, DCLRE1C, SPC25, MAFG, NUDC, LNX1, DNAJC14, HOXB7, GOLGA7, CDC34, SLC35B2,
ENSG00000237786, KIF16B, ENSG00000250770, SCP2, SGSM3, ENSG00000267265, DUS1L, SH2D5, RAP2C, SOCS6, LINC02577, KIN, LSS, TMA7, BRMS1L, FARSB, SREK1IP1, DNAJC3, NEBL, DDIT4, SCAMP3, NKPD1, WDR81, GSTO2, CASP10,
LOC100288416, ESRRA, ACTB, ENSG00000223804, APEX1, GSPT1, OVCA2, TBC1D15, LYN, AL353651.1, ANKRD35, ENSG00000273654, ASPM, ANKRD13B, TRMT2A, SLC44A1, NR5A2, MAZ, USP5, AC069213.1, ARHGAP23, AC104063.1, SIGIRR, STIM2, CHAF1B,
QRFP, SMNDC1, BFSP1, CSF3R, LOC124900275, ENSG00000279397, ENSG00000232999, MAP3K8, RTCA, ENSG00000258754, LOC100419928, ENSG00000170919, CSF2RB, SLC3A2, PI16, TMEM39A, AL160313.1, TSEN54, MYO18A, PTTG1, DNAI7, SPN, AP5M1, ATP1B2, ZNF446,
EI24, GSTK1, RNVU1-2A, DEPDC4, SDR16C5, GPATCH8, PRSS16, WDR76, RNF25, IGHVIII-26-1, DPM3, AL139246.1, STAM, THAP9, DRC2, AP001269.4, CASP7, FADS3, TPGS2, ENSG00000279126, AC011731.1, PITPNM2, MYORG, POLR2F-AS1, KMT5B,
FBXO34-AS1, SLC9A1, LINC01767, LOC100420879, ENSG00000259522, MSH2, LAMA3, TPM3, COPS2, PAF1, GPKOW, HOXC6, ATP5F1B, ATP6V0D1, PRR5-ARHGAP8, SNX17, SNAPIN, FBXO28, SLC50A1, DAD1, AP001437.1, FRS3, SYVN1, NADK, DSG1-AS1,
ZNF239, IGFALS, STXBP1, KIF22, BLMH, ENSG00000230385, SET, RARA, ARSB, FCHO2, LINC02772, VILL, RBFOX3, ENSG00000257433, ENSG00000268750, DDX51, SPPL2B, TYMP, VPS52, MIR194-2HG, RBM14-RBM4, FASTKD2, ENSG00000267334, TGFB1, CENPN,
PMEL, PRKD3, ENSG00000105889, GSTA4, BTBD19, OTULIN-DT, DHRS12, EMC1-AS1, MIR25, FANCB, POLQ, MXD4, SH3GL3, AP001432.1, RAD9A, MRPS21, MRPL11, CCDC180, OTUD6B-AS1, PRIM2, FXR1, ENSG00000258230, RPLP2, CDK7, TMEM250,
MIGA1, SYNRG, TBL3, ENSG00000224614, HSF4, ENSG00000253120, UTP3, ENSG00000279886, PEX19, ENSG00000258048, U2SURP-AS1, KIAA1191, AC004551.1, MYL5, LOC124900339, CAPN5, LTA4H, RNF141, MORC2, NOMO2, STK32C, ZNF165, PSENEN, ENSG00000260352, ZNF337-AS1,
CCDC13-AS1, MBTPS1, NOL10, RSAD1, LHPP, PPARGC1A, ENSG00000197099, LSM12, PRKCI, HIBADH, PDRG1, ZNF436-AS1, PATZ1, STAG3L5P, HSPG2, RAPGEF3, REPS2, RPL38, PRELID3A, ZDHHC17, TMEM232, ENSG00000235501, ENSG00000232065, TENT4A, CHML,
VESTAR, ENSG00000213091, RIC1, PRDM4, BMAL1, ENSG00000271938, MRPS25, NDEL1, BRD3, RAD23B, ENSG00000223508, RABEPK, RNU5A-1, NOC3L, GRM7, TREX1, NUP98, COMMD2, HSDL1, TNFAIP2, IL18BP, AGMAT, HEMK2, EARS2, SAMD5,
MIF4GD, NPRL3, TDP1, SH3D19, ENSG00000267360, GYPB, TNPO2, MDP1, AC123595.2, ENSG00000262879, CLEC12B, ING1, SPAG5, GP6, ENSG00000283234, ARF6, ENSG00000225969, HNRNPUL2-BSCL2, LINC02104, TBL1X, SNORD115-31, RNU6-1060P, METTL9, WWP1, ENSG00000234142,
GCC2, VGLL4, FEN1, HBS1L, ZNF503, VPS4A, SUV39H1, NDUFA6, LOC124902769, ZNF449, SOCS4, GRHL1, MED12L, DPY19L2P3, TRAM1, ENSG00000281676, MEIOB, TXNDC9, HNRNPH1, NBEA, REX1BD, ENSG00000280530, USP31, CDKL5, RNU6-327P,
DYRK1B, ENSG00000213888, ENSG00000233098, CHIC2, TRIP6, FMR1, ENSG00000268560, ARMC2, COPS9, PGPEP1, AIRIM, CHM, LCLAT1, SLC20A2, AL392046.1, AC068234.3, SLC16A3, ENSG00000225579, CAMTA2, ATRAID, FAM81A, LINC02432, STK11IP, MEIS1, MIATNB,
ENSG00000239828, TMEM182, FASTK, SP110, ENSG00000245059, AL137060.3, G6PC3, Metazoa_SRP, NQO1, ZNF331, ARL5A, PLPP5, FAM3C, CEBPB-AS1, AC145285.6, LOC101927993, TMEM170A, AC010907.2, ENSG00000278922, PLEKHA3, ZNF417, ENSG00000232098, ZBTB42, POU2AF1, CLDN3,
LINC02611, DYM, SFXN4, CBLL1, ZNF26, NDUFAF8, ENSG00000271086, ZNHIT6, ENSG00000231397, SUSD1, ENSG00000254860, AASS, DCBLD1, DPM2, EIF4ENIF1, ST7-AS1, AP001412.1, SOAT1, ANKRD49, LSM10, PRRT3-AS1, DYNLT4, UTP25, ENSG00000256646, ENSG00000249673,
SPNS1, THRAP3, PIBF1, ENSG00000267750, GRPEL2, ENSG00000232412, UFM1, ENSG00000282827, GOPC, HNRNPA0, POMZP3, ZDHHC7, GLI2, LOC284788, ENSG00000226942, ATG9A, ENSG00000270500, CWC25, TUBA1B, RELL2, TOP2B, ENSG00000281010, ID1, TBC1D25, SLF2,
EXOC7, ARRDC4, SNORD55, ODF2, LINC00200, CRY2, ENSG00000258465, AC003991.1, STARD5, NRL, TUBA1C, ADNP2, EN2-DT, CHIT1, ENSG00000225448, ENSG00000271918, GLUD1P2, MIR4690, CNNM2, JADE2, BTBD3, REL, ABCF3, PNRC2, DCAKD,
ENSG00000063587, HTR5A, AC034102.6, TIAL1, ENSG00000256643, COG8, MTERF1, CARF, SLC35E3, CSAG1, ENSG00000247199, ACP6, CD46P1, PHF19, ENSG00000224579, POLI, LIAT1, ENSG00000224157, SPIN3, DCAF17, SMG8, CHCT1, CCM2, LCA5L, DOCK4,
ENSG00000145391, FIG4, CELF6, DPH2, DIABLO, GPN3, AC005332.4, TRIP12, ENSG00000280426, STAG3L4, TMEM18-DT, AGFG2, TMEM139, ATAD3C, TMEM175, TIPIN, SLC71A1, TGFBRAP1, IL11RA, USP40, NPW, RASAL2, ARLN, ENSG00000228624, ENSG00000184220,
CCDC82, NUP85, ENSG00000233483, HNRNPDL, PCNX4, AC022613.2, ACAD10, PRMT2, AC010336.3, ASCC2, BRD9, P3H1, FAM174B, SRC, SRGAP3, NSMF, DHX16, SUGT1, TANK, HOMER1, EEF1A1P23, RBFA, SNORD26, DPH1, ZDHHC14,
SINHCAF, OSGEPL1, PHF21A, RNF40, LINC02251, ZNF771, DDX11, TTC1, LOC102723413, ENSG00000233806, ZNF783, AP001267.4, RBBP7, IMMP2L, LLPH-DT, WNT2B, ANO7, SEC24B-AS1, NOP58, SNX2, PGGHG, IZUMO1, CRYL1, CYB561D2, MIGA2,
NUDCD3, CDC42BPA, IFT43, BHLHE40, AC010198.1, LOC93429, USP34, SCAMP2, LYPD5, CFAP70, ZNF141, TMEM18, UBE2M, MIR301B, DDX23, ZNF860, SNORD45C, EP300, PCNX3, TRAF5, DHRS13, AL158847.1, SCO2, LRGUK, ENSG00000226133,
CKMT2-AS1, NBR2, HYOU1, SIDT1, GNAI2, PICK1, NAB2, CTSC, EPB41L1, YES1, FGF18, COX7A2, PITX2, CALM2, OSBP2, PRKCH, ANGPTL8, AC104662.2, ARHGAP11B-DT, ASPH, CD5, PATL1, OFD1, GMPPB, ABCB9,
PYM1, SNORD42B, ENSG00000229666, FAM110A, SEMA5A, LINC02052, ZNF749, AL160291.1, HJURP, CNOT6L, AC011601.1, UBE2O, HBZP1, ENSG00000244265, HSPE1, ACTL6B, CFAP68, ING4, ENSG00000283156, NEMF, ANKHD1-EIF4EBP3, C19orf73, SIRT6, UROS, DPH6,
TFF3, EIF2S3, BCL9L, AC087752.3, SMAD2, PRAME, PARVA, ENSG00000214347, ZNF236, PIWIL4, AL136309.4, IQGAP2-AS1, ANKRD11-AS2, GATAD2A, RNA5S12, ENSG00000259570, FOS, SMIM1, MYLK3, MCM3, NDUFB2-AS1, JUND, PHF8, KPNA4, OCLN,
PANX2, ENSG00000263293, MRPL27, GET3, B2M, ENSG00000222449, PPM1K, ZNF552, PRPF31, PFDN6, FGF13, LINC01090, TIGD6, F2RL3, AC116025.2, HDIP1, TRIM15, ENSG00000279255, PHOSPHO2, ZNF786, RNU6-282P, DENR, SUCLG1, LRRC8E, CELF5,
MCM3AP-AS1, SARS2, INCA1, ENSG00000273062, SCGB1D2, NOP56, LOC124907880, MOSPD2, RN7SKP195, ENSG00000273155, ISCA2, HCP5, TPD52, C2orf92, TRAPPC1, POU4F1, AC010485.1, STX4, KBTBD2, FBXL19, ENSG00000281282, TFPT, LINC00540, ENSG00000236318, ENSG00000223635,
UBE2E3, RNVU1-2, GMDS, NXF4, ODAD1, B4GALT1, TBXAS1, MRPL38, TEX2, HMSD, ZNF609, PPIL4, MIR193B, ZNF600, TNFAIP1, MIR5588, ZBTB7A, SKIC8, ENSG00000237301, ZKSCAN2, ZBTB7C, RNF126, CDC6, MTG1, MAST1,
SETX, PIGH, TIMM10B, MEX3C, SLC25A27, LIN52, C4orf33, HECTD4, AMD1, CEP164, PEMT, SLC35D2, SCAND1, ENSG00000234393, GNMT, CACTIN, RPA3, STAT6, AP3M2, CHSY1, ZNF692-DT, AC020910.5, TIGD4, UBR4, CFAP96,
KREMEN2, APOBEC3A, EGLN2, F11-AS1, TMEM204, WDR45B, HTT-AS, PIGN, IFT70A, KRAS, VAC14, PIKFYVE, PSMA1, WDR75, EEF1AKMT3, G3BP2, KMT2C, KHSRP, YIF1B, SLC39A3, TP53BP1, PTPRF, LGALS3BP, HELQ, SAYSD1,
ZNF791, BTBD8, FMO1, ENSG00000232238, MRPL58, ANKHD1-DT, DUS3L, FBXL18, CDC37, EGR1, LARGE1-AS1, CNOT6, LRRC51, AL355001.2, P4HA2, CNPY1, ZNF225, MILIP, AC009093.4, C1orf50, STPG3, FBXO16, RAB11FIP4, ENSG00000271784, ENSG00000249360,
ENSG00000215447, ENSG00000279833, MED16, ACVR1, VANGL1, EIF2B2, CPLX1, TTC21B, CATSPERT, PCMTD2, RPS18, ENSG00000228327, PSD4, PHIP, GORAB, RBM34, MMS19, GMCL1, SLC9A2, DLG5, ENSG00000271118, RFX3, F7, METTL15, ARL10,
MARK4, ZNF285, ENSG00000231795, AL451042.1, CTSD, RPS15A, RPS6KA2, LOC100130357, HSPE1-MOB4, LAMTOR3, AP000936.1, CEP85, TPGS1, AC093424.1, RNU5F-1, ZNF778-DT, CTTN, PSMD10, ENSG00000232809, ZBTB48, LINC01124, COMMD6, ENSG00000269859, SART3, PASK,
GNAO1, CZIB-DT, RAET1L, CCDC88C-DT, PKD1L2, GPN1, MAP7D1, MRS2, ZP3, PNCK, RN7SL832P, NMNAT3, SPTSSA, ALDOA, AGPS-DT, BAZ1A, ENSG00000204685, HOXD1, NFKBIL1, MTCH2, SUDS3, SOHLH1, TM2D2, ENSG00000274760, CDK12,
RHPN1-AS1, ENSG00000212978, PTEN, POFUT2, MRPS24, LRRC56, CDK10, IGFBP1, RBM19, ADAM22, MRTO4, TADA3, SEPTIN7P13, ENSG00000254799, SMIM2-AS1, RETREG1, AC018358.1, LCNL1, PPP1R15B, MOV10, MRPL39, GTF2H3, LINC02268, AC073896.4, BIRC2,
TAS1R1, MTRFR, ULBP1, ARFGAP2, ERBIN, AC064836.3, MIR4766, MICOS13, PRR15L, SNORD33, SLC7A7, TCEANC2, BNIP2, AF213884.3, RASGEF1C, SUPV3L1, BRK1, ZBTB44, COPG1, SCLT1, CELF4, EEF1E1, PXMP2, C20orf141, VAMP7,
ITFG1, PRKAG2, ZNRF2, FRRS1, ENSG00000267278, SYT7, MPRIP, ZFP30, CPSF6, MRPS15, NUFIP1, ENSG00000167774, AC092112.1, EGR3, AC004975.2, SGTB, SYNGAP1, NOLC1, FGFR4, MIR3181, PPTC7, HP1BP3, MAGI3, ST3GAL5, ZNF334,
GAB1, ZCCHC4, AL583722.2, SNX12, RFX2, SNORD43, ZC3H14, EIF4G1, G3BP1, MRPS30-DT, PLPBP, LOC101930100, SYTL1, ZNF276, IER5L, TNFRSF10D, AC105935.2, KLF4, FYRD1, CEP250, CFAP95-DT, ANKRD27, ENSG00000226693, IFIT2, OGDH,
CTHRC1, EPB41, ENSG00000253882, ENSG00000279689, MIR4520-2, IST1, ENSG00000249808, CCL20, BEX2, PTPRN, ENSG00000252839, OSBPL5, KSR1, SNHG5, ADSS2, NRP1, UNC13B, RPS14, RHBDF2, INHBE, POLH, NFAT5, PAICS, ENSG00000257379, PAFAH1B2,
ENSG00000279865, AC006064.1, HMGN4, AL132712.1, LINC00942, ENSG00000255465, ZNF468, RBM10, YWHAE, DCDC2, PARL, SLC35E1, ITIH3, PHF14, ENAM, AC026471.1, AL118558.3, DTX1, PRSS57, EEIG1, APBB2, ARHGAP18, TSSC2, LHX1, TNFSF4,
VCF2, MPI, C4orf36, USP13, AC015795.1, DYNC1LI1, U7, SDC3, NF2, ZNF81, CCRL2, FOXP4, GTF2A1-AS1, TTC32, DDAH2, RND2, ITGA6, VPS72, ZFR, ZNF782, AC079610.1, FAM193A, AC119396.1, NUP205, ENSG00000256982,
LIN28B, APLP2, ENSG00000258704, RBM42, ST6GAL1, DHRS2, SCFD1, SCRT2, PHF6, BZW1, POLE, RIOK2, PNPO, NELFA, FAM168A, HDAC3, AC010201.1, LINC01639, ENSG00000265008, OTULIN, OXR1, ADAM15, CGREF1, C6orf62, ENSG00000268173,
MIIP, CMTM3, LAPTM4A, STUB1, ZBTB43, ENSG00000280161, RBPJ, CRYBG1, H2BC4, PTPRA, TAMM41, LINC01623, CD46, AC099524.1, PSMC2, GBA1LP, PSMB5, ARGLU1, ZIC2, ENSG00000237746, ENSG00000253582, ERMARD, SLC35F6, RAB27A, DKFZP434A062,
MITD1, VPS50, RHOF, PDE4D, ERCC8, RUSF1, C1orf74, ENSG00000279907, LINC01278, CREB3L1, SEC22A, AC003102.1, TMEM94, OIP5, RNU2-17P, ENSG00000279164, SUSD3, ANLN, LINC02762, PTCD2, CCSAP, GCSIR, ASCC3, SLC25A37, DOC2A,
AKAP9, DDX3Y, ZC3H10, TMEM258, SPAG16, BTF3L4, HMGN5, CDIPTOSP, TM4SF4, DNAJB9, MARS2, COPB2, AL627171.1, SERPINB9, ZNF562, ENSG00000226652, ZNF175, TXN2, STN1, HEATR5A, LINC01126, TTC21A, LOC105370103, STRAP, SUN1,
CBY1, AL354919.2, EIF3K, UBXN6, TAF1A-AS1, CXXC1, NCKAP5L, ENSG00000279539, SLC35F2, GPCPD1, KCNQ1OT1, LCMT1-AS1, AC022364.1, ENSG00000277782, FAM204A, DTYMK, HAUS3, RWDD2B, CCT5, GCFC2, CREB5, NHLRC2, ERCC6, CHRAC1, PSMD12,
SACM1L, PPME1, AC083862.2, JTB, SHLD2P1, ALDH18A1, RAB4B, TLCD2, PRDM10, ARHGEF16, KBTBD4, RASSF6, LCMT1, TBC1D20, EXOC1, RNF19B, OMA1, FECH, TECPR1, RAB11FIP5, NBPF1, ENSG00000259712, AC009163.7, TAF3, LAMTOR5-AS1,
NUTM2A-AS1, ZNF696, ATG9B, RCC2, PTGES3, UBN1, LINC02572, C19orf25, STX2, DNAJC16, AKAP13, TIGD3, SPIRE2, METRNL, DHX57, METTL21C, ACACB, DYRK3, ILF2, ZNF66, NHEJ1, ZBTB17, ENSG00000250522, SLC38A12, DUSP19,
ENSG00000255139, TADA1, NGRN, GABARAPL1, MTIF3, LENG1, EPM2A-DT, DBP, ANKRD20A5P, COQ8B, CATSPERE, INO80C, MANEAL, MICOS10, DMGDH, ZBTB25, PEX2, LOC105371824, LOC100288637, EIF4H, TBX10, OR7E14P, C16orf95, ACTR1A, ELOVL6,
MOB1A, FASTKD3, WDR87BP, RAB6B, ZNF592, AC020978.4, UBE2V2, GFM2, SRGAP2C, NAT10, MED24, KRTCAP3, PTPN12, ACTR3C, ENSG00000272967, FOXN2, AC245052.1, UTP4, RFX4, SLC25A26, ABHD10, RBX1, LINC02125, PDHX, PLK5,
SON, ZGLP1, PSMB4, PSMB9, CDIPT, RNF139-DT, AKAP7, RPL35, ENTPD5, LSM7, CTCFL, HUS1, MLH3, ZNF100, ENSG00000253258, BRD3OS, TMEM219, SCRN2, ODAD4, TBC1D23, EN1, KLHL18, SCAMP4, SMS, SPC24,
LINC00426, SZRD1, CHD1L, AP001267.1, UBE2D2, AP001267.2, SLC25A11, VWA2, NFE2L1, MORN1, SPACA5, PEX13, TTC22, KCTD21-AS1, ENSG00000151327, KCNIP1-AS1, FSBP, PLIN5, ACAT1, PPP1R12C, FAM184A, POLD2, RPS2, CEP70, NSUN5,
LINC00504, ENSG00000279590, THAP7, ZNF555, CAMSAP2, PINK1, LINC02716, GMPR, CCDC167, POLR2E, KRT19, CRLS1, TLCD4, EIF4A3, TIMM23B, ZFYVE19, VEGFB, BBS10, CCAR2, ZRANB2, GJB3, ENSG00000271040, COG2, RPL5, UBE2S,
TRAM2, ZNF485, FBXL9P, ACP5, ZNF300, MICA, RPP38-DT, DCUN1D3, COX15, AL022396.1, POLR1B, MORF4L1, LINC00609, PLCB2, ALG14, KLHL24, EML3, TNFRSF10A-DT, FABP5P5, SF3B4, PGBD4, CHST12, ENSG00000206828, DSCR4, SCAI,
FUBP1, SRRM5, ZNF570, C11orf97, SLC27A5, SLC25A6, MLEC, DACT3, CDK5R1, SERPINB7, DNAJC7, TRMT10C, TAF4B, NECAB3, NXT2, U47924.2, ZHX1, PDE6D, MIR1289-1, EP300-AS1, NDE1, PRKAR1B-AS1, FKBP7, BCL2L13, MTCL1,
MTARC2, TNS2-AS1, FBXO2, TMEM25, BAIAP3, ZNF621, PPM1L, RAB33B, TBC1D4, SEC61A2, GRAMD1A, MTUS1-DT, URAHP, SEPTIN2, SEC63, TXLNGY, MRPL32, MMUT, MRPL57, MFN1, TRBVB, TMEM69, LINC02709, PLEKHH2, KNOP1,
ENSG00000277108, ENSG00000250362, KPNB1, ENSG00000199415, FAM86C2P, ELP5, USP15, JAK3, RN7SL525P, PLCG1, PDPR2P, UBE2Q2P7, SCO1, ASB6, GABRP, PLS1, SNORD2, LINC01703, ATP6V1G1, GATM, CPOX, CIRSR, RPRD1B, TRMT13, SPESP1,
PSMB6, ZBTB32, WDR1, SERGEF, RAD23A, AL136376.1, WDR36, WDR90, MORC3, AP005329.3, MIR3621, MRPS5, SLC9A6, DORIP1, IRAK4, LOC124906892, CAMP, POLR1F, AL139099.4, KLK2, TANGO2, TOPBP1, ZNF484, FBXL15, SETD2,
F8, CACYBP, ENSG00000261886, RPS27A, ZNF324, DNAJC21, INTS2, EFCAB11, NSL1, IRF1, PPP3CA-DT, IGF2R, AC136431.1, GSR, CFAP119, MRPL33, MARCHF10-DT, ABRACL, DLX2, AF129075.2, SH2D2A, AC104506.1, LINC00467, DEPDC1B, CLASP2,
MTHFD1L, SERTAD3, PPP2R3B, ENSG00000275294, CISD3, REV1, AP000640.1, NAA15, CELA3B, LOC390332, NHS, ENSG00000278952, TFDP1, RF02164, TMSB4X, SUPT3H, ZC3H18, ZNF598, SDF2L1, RNF19A, KCNK1, AC093503.1, C3orf38, GGCX, LRRC41,
COBL, ENSG00000231170, C10orf53, NSD3, GPAA1, PCK2, R3HDML-AS1, AC008736.2, MIB1, MPND, DTWD2, CRABP2, LRRC45, SRF, CNOT8, PFN1, ENSG00000280340, NEK2-DT, LGMN, ENSG00000260874, ERRFI1, CCDC61, AKT1, CASC3, COASY,
LY9, LMF2, SLC26A2, C12orf76, NINJ2, MSN, UBN2, NINL, ENSG00000279691, WDR70, MRPL19, AC011466.1, CCDC127, PDK3, SNORD49A, INSIG1-DT, ARMC10, MKLN1, DCDC1, DHRS3, TAF1A, ENSG00000250282, FKBPL, ZNF142, TLE6,
SAXO3, LPIN3, PEX7, INPP5D, CCKBR, CALD1, ENSG00000130703, PLXND1, MAP2K5, BBC3, TMEM179, CEP170, HEXIM1, NEDD1, PNPLA3, FOXRED1, ORC4, ENSG00000253172, PLEKHA8, MECP2, ENSG00000280104, BECN1, TMUB1, TMEM217, ENSG00000237978,
GON7, DPM1, DCUN1D5, SGO1, ZSCAN29, TIMM13, PLXDC1, RPL36, ZNRF1, AC137894.1, DOHH, ATG101, PPM1A, SLC61A1, INCENP, ARL4A, ZNF770, POLR2J, TTC23L, MIF, BCL2L2-PABPN1, TMX3, RIBC1, ERICH6, ZNF740,
BTAF1, LOC105374655, CPAMD8, TACO1, EP400P1, ENSG00000249996, NDUFAF5, LOC124900476, PLIN2, CFAP52, CLCN6, ENSG00000265257, FOXO4, NNT, AP001208.1, MYO7B, MRPL34, NR2F1, TTBK2, RANGAP1, ADAR, USP39, DNMT1, TRA2B, CAPN13,
PSMB7, AC127002.2, TRIM58, SLC4A1, CYRIB, TTC14, VPS37C, STK3, ENSG00000242147, ADAMTS1, ZNF512, RPL9, LOC100128906, UBE2T, AC105219.2, PIK3C3, ENSG00000245322, CHMP4B, ATP8B1-AS1, USP32, AP001107.5, RNU1-58P, TRIOBP, ZFAND2A-DT, BCKDHA,
GBA1, CES5A, ENSG00000231856, TMEM181, AGPAT3, ZNF691, ENO1, RN7SL454P, AC098850.1, PABIR3, MTUS1, ZNF839, MYPOP, METTL17, VMA22, ENSG00000267751, CNTN1, STOML1, AC023347.1, DYNLL2-DT, CLDN12, FOXA3, MLLT11, JMJD4, SNORD116-9,
ENSG00000273184, PIAS4, ATG4B, NME1-NME2, DCLRE1B, ANKDD1A, GABBR2, RRP15, EEF1DP7, AC009102.1, ENSG00000233524, PCBP2, RPA2, RAD17, HACD2, CCDC77, CAV2-DT, ENSG00000267001, ORAI1, FBXL16, ZNF93, AHSA1, PRDM10-DT, IFT74, SPPL2A,
AC108693.2, ENSG00000276784, RAB40B, PUSL1, MIR4539, GTF3C2, OPLAH, PPCDC, UBE3C, SLC38A9, PIK3C2B, HMGA1, AC012313.7, RNU6-9, PMS2P3, RBMY2JP, RBM27, CCDC86, SNX30-DT, MOGS, LINC02213, AP000892.1, RAB5IF, TNFRSF19, OPCML,
SEC11A, PRCP, SNAPC5, PRKRA, DCTPP1, SLC38A7, MFSD11, ENSG00000263307, DNAJA1, LINC01694, MORN2, MTFR1, SNHG35, NFATC2IP, RALB, ZBTB11-AS1, CDK20, ATAD3B, ITPKC, MIR205HG, TOMM7, CCDC162P, MED13, CA8, JPT1,
ATF6-DT, C22orf23, BHLHE41, SNORD116-1, WARS2-AS1, THBS3, EPX, CNST, ENSG00000258957, DHFR, WIZ, EIF3D, KRR1, SGK3, PIP5K1A, ENSG00000277511, STK35, REXO5, LDHB, CAPRIN2, ENSG00000253047, UXS1, RAD50, ENSG00000223631, ATP5MF-PTCD1,
ARID5A, SNRPG, NOM1, MIR95, ZBTB24, HACL2, PCBP1-AS1, FBXO27, GNAS, AL359636.2, ABT1, AC115618.1, ACADSB, IGSF9B, CPXM1, TOMM6, CENPO, TMEM101, PAQR3, NPHS1, WAS, OGT, VIPAS39, ENSG00000271361, IRF9,
CDKN2AIP, WDR5, ENSG00000276528, ZC3HAV1L, MID1IP1, FUZ, ENSG00000197038, IFT122, ENSG00000261029, ATIC, NAA60, SPATA6, ZNF101, DSCC1, PSMA3, MSC-AS1, BMS1P4-AGAP5, RHOD, ENSG00000268858, TMEM167B, ZNF688, PHTF2, SIRT1, TNS1, CTRC,
PATL2, TVP23B, CENATAC, ENSG00000230866, STK4, IFT46, ARPC2, PSME3, DNPEP-AS1, PRR13, GBX2, POLR3D, LINC01547, PRMT7, ENSG00000212127, CIPC, PSPHP1, MAP4K5, RNPEPL1, IMMT, BRCA1, POLR2H, ENSG00000250938, GDF11, TYW1B,
TMEM41A, SPAG17, C22orf46P, ZNF684, HOXC5, AP2A1, NDST1, TRADD, INTS12, STEAP2, INO80B, ZNF282, AC099684.3, ENSG00000213204, AL049597.2, GAPVD1, GEMIN8, SNX25, WDR89, ATF6B, LINC01029, ZMYND8, DDX56, RABEP2, MGAT4A,
MIR193BHG, BSN-DT, SERPINA2, UPF1, TLN2, RGS5, RPL21P39, NFE2L1-DT, PICSAR, ANG, ATAD3A, HAUS1, RSL1D1, NABP1, NCK1-DT, AC005921.2, ISLR2, PRKACB, LMAN2L, POLG, ZNF704, LOC124900457, SERINC4, CEP72, VSIG10L,
ENSG00000267905, TNRC6C, TTC7B-AS1, SF3A1, LINC02032, AC090607.5, LINC01600, VIRMA-DT, ACTN2, SNRNP200, CYB561, LINC01962, OAZ1, CXorf58, MED14, TECPR2, SMIM20, KYAT1, INSIG1, EIF3M, PSMA4, DDX18, ENSG00000237637, AC083801.2, AMMECR1,
AGO1, INF2, SEMA7A, LUC7L, ALDH1B1, FKBP2, ADNP, CAMSAP1, ZNF85, NUP133, LOC105371430, EXOSC5, PLSCR1, FLJ33534, UBA52, CPLX3, ENSG00000260404, PPP4R3A, CFAP418, SLC26A11, DYRK4, ENSG00000274381, CEP120, ARL6, SLC39A10,
POMT1, SNAPC3, ZFHX3-AS1, VKORC1L1, PPP5D1P, SLC25A38, CPNE8, TEX55, EIF3J, HTATSF1, CAPN15, MAPK11, IQCH-AS1, ENSG00000260342, RAPGEF6, EEF1B2, KAT8, MIR760, INAFM1, EFHB, VSNL1, PXMP4, ENSG00000280277, METAP1D, KCTD5,
AL139035.1, PTOV1-AS1, RPL22L1, ENSG00000259577, PARD6A, PPM1B, SMARCC1, HDHD5, RTN4RL2, ZNF22-AS1, POGLUT2, AD000671.3, SCUBE1-AS1, KIF20A, DOCK6, PTBP1, KIAA1586, RNU7-54P, PAX8, CMC2, ZNF512B, ANP32A, COG1, LINC02449, ENSG00000227295,
FSD1L, PRMT3, ENSG00000265469, YLPM1, HACD3, POLR2K, POLR2I, ENSG00000252136, BPESC1, ARHGDIB, HIF1A, SERPINA11, AC118553.1, SERAC1, CHRNB4, AAMDC, DNMT3A, SNORD32A, MEIS2, PPP1R1B, ENSG00000236153, NT5DC4, KLF16, WAPL, HAVCR2,
RPS9, TAF8, PHF12, TRAV18, TMTC3, ENSG00000251003, PDK4, EXTL2, MGMT, TM4SF19-AS1, LTAP1, ABCD4, LOC112267969, OBP2A, SEPTIN5, CENPW, JMJD1C, AC017083.1, XXYLT1, PIGBOS1, NARS1, PAK2, GRAMD2B, ENSG00000230091, ENSG00000226361,
LINC02026, HAUS6, RNF39, SF3A2, KPNA2, RNU1-1, MRPL28, ZNF487, CRMP1, HEG1, CCDC124, HGD, RNF123, RAD54B, MTMR9, ADD3, TMEM266, ENSG00000273189, KPTN, FLII, LINC02848, GTSF1L, ENSG00000225880, SCAMP1, RAD51AP1,
TOB1, IRS2, PSMC3, CDC25C, PARP2, CEP350, IMP3P1, CHIC1, AL138760.1, HOXA-AS3, KIAA0040, SLC16A5, TTI1, LOC124900414, RORC, ZSCAN30, ENSG00000248452, NUP50-DT, MRPL4, MBP, PTCHD3, ENSG00000259562, COQ10B, RRAGA, LARGE1,
CASTOR1, AL596094.1, GNB1-DT, BLTP1, NOTCH1, DR1, TANC1, FGF5, ATPSCKMT, ENSG00000266086, UPP2, SAP30L, LRIG2, CDH16, DNM2, DHX32, ENSG00000279455, ENSG00000260927, GLMP, AGAP3, JMJD6, DDX19B, CREBL2, HSCB, MAP2K7,
AC010267.1, ENSG00000267552, ATP6V1E2, CERT1, RNF227, ENSG00000228709, PRKN, JMJD8, ENSG00000180172, SSRP1, SSR1, ATP5MFP1, VASP, NSA2, SLC17A9, ST20-MTHFS, SOCS1, SLC4A1AP, ENSG00000258924, MIR507, DAAM1, GOLT1A, PIH1D2, HBG2, TCL1B,
TENT4B, USP28, TTLL7, GDA, THADA, LINC01020, NUBP2, LOC105372253, ARHGEF10, MTR, POLD3, APLP1, ZNF295-AS1, AL109811.4, ENSG00000180385, PCNT, EME1, ENSG00000228274, PAQR5-DT, ENSG00000265818, LOXL1-AS1, ENSG00000225760, IL4R, TRIM9, BRAF,
LRRCC1, DTD1, PIAS3, FAXDC2, TXLNG, ENSG00000244573, ADAMTS19, SLC45A2, JSRP1, SF1, SPATA17, PHAF1, OTUD4, EEF2K, KHK, RINT1, ZMYM6, ENSG00000280987, UBXN2A, ORAI3, ZFP62, RN7SL278P, SPCS1, CYP2R1, VARS1,
SLC29A3, INTS9, INTS4, CLPTM1, HSD17B12, LARP1, ENSG00000227001, AC009403.2, DOLK, PPP1R3B, FBRSL1, SEC22B, ANKRD17, RFC3, CSPG4P13, SCMH1, LSM8, APIP, SNORD116-2, RGS14, AP001062.2, SLK, MRPL16, JMJD1C-AS1, IL1R1,
RNF121, MYC, ENSG00000258288, SNORD84, PSD3, POFUT4, MEF2C, RRS1-DT, PALM2AKAP2, NFXL1, OAF, TUBGCP5, RMDN3, AC091965.1, CCNI, MANF, SEPTIN12, ENSG00000233255, ENSG00000214145, MED7, SLC67A1, OLA1, DENND5B-AS1, NCOA3, MOB3C,
MIR5087, TBX2, FAAP100, CREB1, AC087190.2, CAST, SDHC, CNTN5, MIR142HG, MIR7-3HG, AC134978.1, MIR4521, AGPAT5, LINC01291, MAP4, TBC1D30, ANKRA2, MAF1, ENSG00000283263, BLOC1S1, MTMR2, NR1H2, PRSS21, RNF32, MICAL3,
UMAD1, ENSG00000261514, ZNF587B, NCOA4, QTGAL, MED8, CXADR, PRRT1, ARMCX5-GPRASP2, MSL1, DAP3, SLC25A22, TM4SF19, ZMAT2, SRD5A3, ALG9, POU3F2, DDX47, WDR45, PXT1, AL023803.3, AC104123.1, NDUFAF1, ENSG00000267120, PBX2,
HOXA7, AC074032.1, S100A14, ZNF862, ENSG00000237054, SARM1, USP8, GORASP2, INKA1, CHMP4C, IFT56, LINC00954, CHCHD10, ENSG00000279908, SCRIB, ENSG00000251209, MED31, PCDH9, NEDD9, TAGAP, E2F3, CABP1-DT, TSFM, RPL23AP7, SH3PXD2B,
SEC62, CEP290, EXPH5, AHSA2P, ENSG00000271100, SPAST, AC011676.4, ENSG00000234832, POU2F3, PIGW, ARMH3, TICAM1, SLC25A45, AL162311.3, IGF1R, AC093512.1, OGFR, ZBTB10, ENSG00000260778, EXOSC2, PIGO, PDP1, MBNL2, ENSG00000280035, SCCPDH,
DLGAP5, ENSG00000280312, MIR4519, SPINT1-AS1, GSE1, RPUSD1, PLEK2, EXOC3L2, AC025442.1, TMED7-TICAM2, SCAANT1, PDXP-DT, TBC1D5, MRPS11, ENSG00000279048, VPS11, PKD1P6, EIF2AK2, WDR11-DT, SLC6A6, SLC25A24, SLC23A1, LZTS3, TDP2, RNU6-229P,
LIN37, AC127522.1, ENSG00000260657, TARDBP, ZBTB41, SYT8, TSC22D3, DGKA, LINC03014, AF129408.1, ZNF250, SHANK2, ENSG00000257155, LMO7, YBX1, DSTN, SLC39A7, STAP2, LINC01089, GGCTP1, AC005540.1, STRIP1, ERO1A, CSPP1, ACSL5,
ANKLE2, ENSG00000253196, KIAA0513, HSPA8P3, DYNC1LI2-DT, MIR5700, ABTB2, SLC41A2, SUV39H2, MYH13, ENPP3, SPRING1, FMO9P, ICMT-DT, TMEM102, SAXO4, SP2, ACTG1P22, NFRKB, ENSG00000280159, MME, ZBTB12, GMDS-DT, POLN, SORBS3,
SEC24D, TCEAL8, MBTD1, ACAP2, CASP2, CUTC, DERL1, RSRC1, SOCS3-DT, INKA2-AS1, FXYD6-AS1, RCBTB1, NPC1, CACUL1, TOP6BL, COQ5, TMEM267, EPRS1, MIA3, TKT, RFC5, TTLL11, LINC02569, PSMC4, ASAH1,
AK9, ENSG00000279692, ENSG00000215838, SC5D, IPMK, SMAD7, RHOBTB2, EML1, ZFAND5, ENSG00000250771, ANKRD13C-DT, RPL37A-DT, AMACR, RNH1, RFC1, ENSG00000256861, TRUB2, PHKG2, MON2, ENSG00000278013, MTHFD2, ARL2, PRDM1, CPLANE2, ATP6V0A1,
EIF1B, RC3H1-DT, ZC3H6, ATP13A3, SKIC3, RPS6KL1, CCPG1, HSPA9, CLN8, GUCA1A, AUH, ENSG00000230373, PRKCQ, AC009336.2, CXCL17, CAB39L, PFAS, HAUS2, MARCHF9, MAPK8IP2, PSCA, ENSG00000279993, MIR3613, FAM131B-AS2, SUPT7L,
EPN1, SNORD95, ITPR1-DT, ENSG00000260101, KDM4D, ENC1, ARFGAP3, CYP26B1, ENSG00000224886, CRY1, MAPK9-DT, GTF2F2P2, BICD1, STRIP2, CEPT1, XRN1, FNIP1, CDK6, LRP10, CHN1, MZT2B, KLC3, MX1, DBIL5P, PVT1,
MCC, MIR548XHG, MBD4, NAP1L4, METTL25B, AC133919.2, TENM4, ENSG00000273179, ROPN1L, Z93241.1, NDUFS5, DNLZ, ACTR10, SLC24A1, RNFT2, GPD2, ATP6V0D1-DT, INPP5B, LNC-LBCS, LONRF3, SERINC1, SLC35E2B, EAPP, LAS1L, YJU2B,
FZD4, ABHD8, NTRK1, RUSC1-AS1, GPBP1, KYNU, LINC00242, ENSG00000229862, ENSG00000259424, ENSG00000227492, ICAM1, RACGAP1, HAAO, LRRC1, AL360012.1, WWC2-AS1, ZDHHC23, ATP7B, WDR37, KPNA3, IRF2BP2, RNF144B, XTBD1, SANBR, GMFG,
MAD2L1, ENSG00000277553, AC011747.2, PSMD7-DT, DNAAF1, AP000769.2, PAX9, MCRIP2, SNRNP40, RPL32P27, THOC1, CYTOR, METTL8, SRFBP1, EVA1C, SMARCA4, SKAP2, C1orf122, ABCA5, AP2A2, LSM14A, EEPD1, POLA1, RNFT1, ATPAF2,
ZNF833P, PALB2, PABIR2, BRWD1, DYRK3-AS1, RBBP8, ENSG00000268061, NRROS, LINC01254, LINC00933, LRIG1, MLPH, SLC49A4, FPGT-TNNI3K, ENSG00000232983, TXNDC17, MXI1, RPL8, STPG1, ENSG00000236514, NUP214, USH1G, SNRPA1, LINC01448, ENSG00000237947,
FMN1, C6orf141, FOXH1, FBXL13, FIRRM, TNNT3, ENSG00000213904, PALD1, RARG, FLJ46284, SHLD3, ENSG00000257489, THOP1, PRRC1, PARG, ARHGEF25, CLTA, TAB2, DMXL1, FBXO32, N4BP2L2, ENSG00000227589, GPATCH2, AC125494.1, ZNF426,
SLC16A6, SNORA9, ZNF283, MAPDA, MDH2, ORC2, CAND1, SKP1, B9D2, ADARB2-AS1, TSLIG3B, MAGOH, MASTL, FGFRL1, AC138466.1, ENSG00000264920, AC022784.3, KDM8, MRPS16, POMT2, LRP6, HILPDA, ENSG00000274798, SERPINB1, PGBD2,
TUBB, ENSG00000235944, AC105429.1, ZNF148, KCTD11, DNAJC3-DT, NBPF3, CECR2, SHROOM3, AIFM1, G2E3-AS1, AL162258.2, MIR4434, NUDT1, PHACTR2, AC008406.3, PI4KA, HSPA4, ZNF517, SNORD15A, ARHGAP26, AKAP11, CNIH2, AC004877.1, AC245041.2,
VWDE, HIST1H3C, SACK1D, DROSHA, DHTKD1, CDKN2D, DNAJC12, ENSG00000261459, CMTM7, YWHAG, ENSG00000251537, TDRD3, STK36, VPS53, ARPP19, NIP7, ENSG00000257839, RAB35, NDUFS7, PGP, HOXA2, DOK7, CEP20, MED25, RNU6-952P,
CD86, FOSB, SLC26A4, C5orf22, PRPF38A, UTP11, GLCCI1, HCG27, AP001178.1, CFAP90, NCSTN, TOR1B, PCSK4, ITCH, MIR4449, MSMO1, ATP5MF, AC008764.5, PRPF8, CHGB, PIK3R1, COCH, NR2F2, KIF11, ENSG00000260565
